Disease: rectal prolapse
Species: Homo sapiens
Database: Rat Genome Database disease ontology annotations
Description: Protrusion of the rectal mucous membrane through the anus. There are various degrees: incomplete with no displacement of the anal sphincter muscle; complete with displacement of the anal sphincter muscle; complete with no displacement of the anal sphincter muscle but with herniation of the bowel; and internal complete with rectosigmoid or upper rectum intussusception into the lower rectum.
Identifier: DOID:9307
Synonyms: anus prolapse; rectum procidentia
Parent terms: is a rectal disease; is a Pelvic Organ Prolapse
Evidence codes: IAGP association of genotype and phenotype

Genes annotated directly (2):
- ZMYM2 (zinc finger MYM-type containing 2): IAGP from ClinVar PMID:25741868
- ASXL3 (ASXL transcriptional regulator 3): IAGP from ClinVar PMID:25741868
